OCA5 (Saccharomyces cerevisiae): relations recorded in curated interaction databases

OCA5 interacts with CCR4 (BioGRID) [PMID 29158339]; OCA2 (IntAct) [PMID 16429126]; REC8 (IntAct) [PMID 16554755]; SSA1 (IntAct) [PMID 19536198]; SSA2 (IntAct) [PMID 16429126].